Organism: Homo sapiens
Source: Harmonizome dataset DisGeNET Gene-Phenotype Associations
Set type: phenotype
Association: gene-phenotype associations curated from genetic association studies
Measurement: genetic association by data aggregation from genome-wide association and other genetic association studies

Genes (156):
GHSR, TP53, PYY, SAA1, TMEM127, KNG1, SDHD, EDNRA, SLC1A3, HTR2A, GLA, CIAO3, BSND, HTR3A, ACAD9, F2, KCNA1, PODXL, PTH, ETFB, CFI, BRD2, VHL, TCF21, ADH1B,
ABCB1, ALDOB, NUCB2, LRIT1, STAT3, CNR1, DRD2, DLST, APC, PAEP, PANK2, UGT2B7, HTR3B, SDHA, CD46, MAOA, TYMP, ALDH2, GPT, KCNJ5, PDE4A, FSHR, IKBKG, GFER, CCL28,
LPL, CACNA1D, XPC, CCT6A, CYP3A4, CDKN2A, SPAG9, EHMT1, ESR1, PARK7, DDX53, NT5C, UGT1A1, AIRE, HMBS, DHDDS, MGME1, ETFA, PINK1, CFH, RET, FAP, RRM2B, TNF, TNFRSF10A,
GLP1R, CYP2D6, INSRR, GOLGA6A, NAGS, SHCBP1, PTGDS, UBE2Z, AVP, CYP11B2, BCR, CCK, GSTP1, ZGLP1, SLC17A5, TAC1, SRY, CD14, SDHAF2, PPARA, LRRK2, GCG, POLG, SLC7A7, MAX,
MTHFR, FAAH, ABCG2, KIF1B, OPRM1, MDH2, IFNA1, ADH1C, VPS13C, VDR, ALK, USE1, GJA1, SDHC, CORO7, HPGDS, ERCC2, SERPING1, MTOR, FH, RCBTB1, CYP2J2, UCHL1, MIF, FOLH1,
OR2AG1, IL2, SLC6A4, SLC22A4, ABCC2, PRKN, ETFDH, SLC25A11, HTR3C, GSTM1, LAMA1, HTRA2, SDHB, IFNG, CHPT1, PAM, ABCB6, CRP, POMC, HRAS, SPX, SGSH, INHBA, IFNA2, CPB1,
IFNA13, DNAJC6, CHRNB2, SNCA, CYP11B1, ARL2BP

Set: Nausea
A sensation of unease in the stomach together with an urge to vomit. (Human Phenotype Ontology, HP_0002018)
Link: https://www.disgenet.org/browser/0/1/0/C0027497
